GO term: peptide hormone processing
Species: Rattus norvegicus
Database: Gene Ontology annotations
Description: The generation of a mature peptide hormone by posttranslational processing of a prohormone.
Identifier: GO:0016486
Parent terms: is a hormone metabolic process; is a signaling receptor ligand precursor processing
Child terms with annotated genes: angiotensin maturation (11); patched ligand maturation (1); insulin processing (9); enkephalin processing (3); islet amyloid polypeptide processing (1); endothelin maturation (1); epidermal growth factor receptor ligand maturation (2)
Aspect: biological process
Evidence codes: IBA biological aspect of ancestor; IDA direct assay; IEA electronic annotation; IMP mutant phenotype; ISO sequence orthology; ISS sequence or structural similarity; TAS traceable author statement

Genes annotated directly (8):
- Pcsk1 (proprotein convertase subtilisin/kexin type 1): involved in, IDA PMID:10087454; IMP PMID:16497799; IDA PMID:9523585; IBA; 2 more
- Pcsk1n (proprotein convertase subtilisin/kexin type 1 inhibitor): acts upstream of or within, ISO | involved in, IEA; IBA
- Pcsk2 (proprotein convertase subtilisin/kexin type 2): acts upstream of or within, ISO | involved in, IMP PMID:16497799; ISS; IBA; IEA; 1 more
- Pcsk4 (proprotein convertase subtilisin/kexin type 4): involved in, IBA
- Scg5 (secretogranin V): involved in, ISS; ISO
- Ece2 (endothelin-converting enzyme 2): involved in, TAS PMID:15060002; IEA; ISO
- Corin (corin, serine peptidase): involved in, IEA; ISS; ISO
- Cpe (carboxypeptidase E): involved in, TAS PMID:2784437

Genes annotated directly: involved in, IBA; ISO (4):
Furin Pcsk6 Ece1 Pcsk5

Further genes annotated to more specific terms (21):
P4hb, Adam10, Mep1a, Ero1b, Ace2, Prcp, Atp6ap2, Ace3, Cpa3, Ctsl, Anpep, Mme, Ace, Slc30a8, Ins2, Hid1, Ren, Disp1, Enpep, Prep, Yipf5
